GO term: protein-RNA covalent cross-linking repair
Species: Danio rerio
Database: Gene Ontology annotations
Description: A process that rescues stalled ribosomes by removing the covalent cross-link between RNA and a protein.
Identifier: GO:0160127
Parent terms: is a rescue of stalled cytosolic ribosome
Aspect: biological process
Evidence codes: ISS sequence or structural similarity

Genes annotated directly (1):
- rnf14 (ring finger protein 14): involved in, ISS
